Organism: Mus musculus
Source: miEAA, GO Annotations indirect mature

microRNAs (14):
- mmu-miR-669e-5p
- mmu-miR-431-5p
- mmu-miR-466a-5p
- mmu-miR-466l-5p
- mmu-miR-466d-5p
- mmu-miR-466e-5p
- mmu-miR-466i-5p
- mmu-miR-466o-5p
- mmu-miR-340-5p
- mmu-miR-466k
- mmu-miR-1187
- mmu-miR-466b-5p
- mmu-miR-466p-5p
- mmu-miR-466c-5p

microRNA set: molybdopterin cofactor biosynthetic process (GO:0032324)
